alpha-2B adrenergic receptor binding
Sus scrofa, Gene Ontology annotations

Binding to an alpha-2B adrenergic receptor.

Identifier: GO:0031695
Parent terms: is a adrenergic receptor binding
Aspect: molecular function
Evidence codes: IBA biological aspect of ancestor; IEA electronic annotation

Genes annotated directly (1):
- APLP1 (amyloid beta precursor like protein 1): enables, IBA; IEA
